GO term: positive regulation of adenylate cyclase-inhibiting opioid receptor signaling pathway
Species: Homo sapiens
Database: Gene Ontology annotations
Description: Any process that activates or increases the frequency, rate or extent of adenylate cyclase-inhibiting opioid receptor signaling pathway.
Identifier: GO:1900731
Synonyms: up regulation of adenylate cyclase-inhibiting opioid receptor signaling pathway; upregulation of adenylate cyclase-inhibiting opioid receptor signaling pathway
Parent terms: is a regulation of adenylate cyclase-inhibiting opioid receptor signaling pathway; is a positive regulation of opioid receptor signaling pathway
Regulates: positively regulates adenylate cyclase-inhibiting opioid receptor signaling pathway
Aspect: biological process
Evidence codes: IEA electronic annotation

Genes annotated directly (1):
- ITGB3 (integrin subunit beta 3): involved in, IEA
